Dendritic cell, Skin, Squamous cell carcinoma(SCC)
Mus musculus, CellMarker 2.0

Cell Ontology: CL:0000451
Papers: Adaptive Immune Resistance Emerges from Tumor-Initiating Stem Cells. Cell 2019 (PMID 31031009)
Tissue: Skin
Condition: Squamous cell carcinoma(SCC)

Marker genes (1):
- Itgax (integrin alpha X): reported as Cd11c; experiment (PMID 31031009)
